Organism: Homo sapiens
Source: Harmonizome dataset Allen Brain Atlas Adult Human Brain Tissue Gene Expression Profiles
Set type: tissue
Association: gene-tissue associations by differential expression of gene across tissues
Measurement: gene expression by microarray

High expression (79):
PEX14, TRIM41, TEX29, LRRC20, LYRM7, HPS1, GABARAPL3, HES6, KIF16B, CTSD, HAUS7, MORF4L1, BCL7B, LIN28B, LOC650157, ATG16L2, CBX7, NDUFS2, SAP18, PLEKHM2, ARL3, ABHD17AP4, SNX21, PNKD, ENSAP3,
IQCE, PSMC3, TDO2, PPA2, MTIF2, TSR2, RFPL3, PARP3, RNF214, VPS13D, LOC100133150, TUBG2, SLC25A5P1, ADORA1, CHCHD4, PTGS1, ASPM, COQ4, GUCA1B, DRC4, SLC6A8, RELB, WDR46, PRMT5, COXFA4,
AARS1, HIGD1A, RB1CC1, UBE2QL1, CCDC25, DHRS11, GSTT2, PDAP1, AHSA1, TOLLIP, FRG1BP, COX7A1, COPS7A, SLC25A25, SARS1, COX4I1, CHAF1A, FAM89B, MRPL24, CDC123, EIF4E1B, GABARAPL1, MAP1A, SMUG1, UBE2M,
TIMM21, FBXO16, LOC148413, PNMA6A

Low expression (166):
SDC1, OR6N2, PBDC1, UBE2J1, INVS, SLC25A21, H2BC13, RIPK1, IRAK2, SNX31, NDNF, NAMPT, H2BC7, H2BC9, USP10, ZNF37A, SSC5D, FAM180A, TMCO2, DNAJC12, ADAM10, ZNF253, DDX6, NANP, ADPRH,
RGS8, H2BC10, PAPOLA, STARD7-AS1, SHC1, RLIM, ZNF317, H2BC17, SEC61B, IKZF5, CCNA2, PMS2P5, PGM5-AS1, MS4A6E, H2BC6, LRP1, RAB8A, ATXN1L, TPTEP1, CDK2, WASHC2C, ZNF808, SGPP1, ZNF471, LOC100133211,
SF3B4, TICAM2, SFRP5, MFN1, LCN9, ZNF33B, CASP9, THOC6, CASP12, MTRR, C20orf173, VCF1, ZNF790, ZNF672, FYTTD1, OR8H3, STT3B, CEBPG, GMEB2, HID1, SLC35F5, SLC50A1, PTPN23, ZNF556, MARCHF7,
CBLN3, PSMG2, PDIA3, FOXN3-AS1, PYM1, ATG12, H2BC14, DEUP1, LOC90246, RBM6, PRMT6, ZFAND3, ZMYM4, COL3A1, SLC52A2, TMX1, PABPC1, CHMP7, CIDEB, MTARC1, PLA2G12A, TMEM87B, H2BC3, H2BC5, UBXN4,
AP1G1, EFNA4, ECHDC3, SUPT20H, PTCH1, H2AC11, DDX18, CIPC, ZNF491, GPRIN3, SMIM30, CPSF7, METTL18, HHIPL1, NOG, MTERF3, CSNK1D, H2BC15, NHLH2, CXCL8, MSTN, RPRD2, CNOT4, IRF2BPL, INTS12,
ZNF613, OR52N4, NF1, CEPT1, ANO10, C1orf56, FBXW10B, ZNF772, STIMATE, MUC3B, SIAH1, TGFBI, NBEAL1, DCTN4, SOX30, GPR52, KDELR1, ADIPOR1, UTP20, RNPS1P1, APOBEC3D, ZNF840P, ZNF229, LDLRAD2, DAB1,
CCL17, RNF217, RNF10, H2BC11, TRIM8, SGMS2, H2BC26, ZNRF2, SCRN1, COL4A1, NCBP1, ZNF45, ANKLE1, SIGLEC5, GPX2, COL8A1

Gene list: postcentral gyrus, left, inferior lateral aspect of gyrus
